# resistance to chemicals: decreased (2,4,6-trichlorophenol)

Organism: Saccharomyces cerevisiae S288C
Source: Saccharomyces Genome Database phenotype annotations

Genes whose perturbation gives this phenotype (18):
- MPS3 (Mps3p): null, heterozygous diploid, competitive growth, increased sensitivity to the IC10 concentration of 2,4,6-trichlorophenol relative to wt PMID:36087727
- TFC7 (transcription factor TFIIIC subunit TFC7): null, heterozygous diploid, competitive growth, increased sensitivity to the IC10 concentration of 2,4,6-trichlorophenol relative to wt PMID:36087727
- YDL016C: null, heterozygous diploid, competitive growth, increased sensitivity to the IC10 concentration of 2,4,6-trichlorophenol relative to wt PMID:36087727
- RPL10 (60S ribosomal protein uL16 RPL10): null, heterozygous diploid, competitive growth, increased sensitivity to the IC10 concentration of 2,4,6-trichlorophenol relative to wt PMID:36087727
- YCG1 (condensin subunit YCG1): null, heterozygous diploid, competitive growth, increased sensitivity to the IC10 concentration of 2,4,6-trichlorophenol relative to wt PMID:36087727
- YPR142C: null, heterozygous diploid, competitive growth, increased sensitivity to the IC10 concentration of 2,4,6-trichlorophenol relative to wt PMID:36087727
- BRX1 (ribosome biogenesis protein BRX1): null, heterozygous diploid, competitive growth, increased sensitivity to the IC10 concentration of 2,4,6-trichlorophenol relative to wt PMID:36087727
- RFC1 (replication factor C subunit 1): null, heterozygous diploid, competitive growth, increased sensitivity to the IC10 concentration of 2,4,6-trichlorophenol relative to wt PMID:36087727
- SME1 (mRNA splicing protein SME1): null, heterozygous diploid, competitive growth, increased sensitivity to the IC10 concentration of 2,4,6-trichlorophenol relative to wt PMID:36087727
- DCP1 (Dcp1p): null, heterozygous diploid, competitive growth, increased sensitivity to the IC10 concentration of 2,4,6-trichlorophenol relative to wt PMID:36087727
- MCM6 (MCM DNA helicase complex subunit MCM6): null, heterozygous diploid, competitive growth, increased sensitivity to the IC10 concentration of 2,4,6-trichlorophenol relative to wt PMID:36087727
- TAF3 (Taf3p): null, heterozygous diploid, competitive growth, increased sensitivity to the IC10 concentration of 2,4,6-trichlorophenol relative to wt PMID:36087727
- CMD1 (calmodulin): null, heterozygous diploid, competitive growth, increased sensitivity to the IC50 concentration of 2,4,6-trichlorophenol relative to wt PMID:36087727
- NIP7 (ribosome biosynthesis protein NIP7): null, heterozygous diploid, competitive growth, increased sensitivity to the IC10 concentration of 2,4,6-trichlorophenol relative to wt PMID:36087727
- DIS3 (exosome catalytic subunit DIS3): null, heterozygous diploid, competitive growth, increased sensitivity to the IC10 concentration of 2,4,6-trichlorophenol relative to wt PMID:36087727
- NPA3 (GTPase NPA3): null, heterozygous diploid, competitive growth, increased sensitivity to the IC10 concentration of 2,4,6-trichlorophenol relative to wt PMID:36087727
- ORC6 (origin recognition complex subunit 6): null, heterozygous diploid, competitive growth, increased sensitivity to the IC10 concentration of 2,4,6-trichlorophenol relative to wt PMID:36087727
- TRS20 (TRAPP subunit TRS20): null, heterozygous diploid, competitive growth, increased sensitivity to the IC10 concentration of 2,4,6-trichlorophenol relative to wt PMID:36087727

Parent terms: is a resistance to chemicals: decreased
